Organism: Homo sapiens
Source: Harmonizome dataset GeneRIF Biological Term Annotations
Set type: biological term
Association: gene-biological term associations from literature-supported statements describing functions of genes
Measurement: association by literature curation

Genes (67):
IYD, ERBB2, CYP3A4, CYBA, CTLA4, PON1, TXNDC5, NEWENTRY, PTEN, MPO, GSR, CCL24, GLRX2, PLA2G6, HMOX1, SOD1, HP, RNASE3, NFAT5, GPX1, DUOX2, LPO, IDO1, RNF7, TXNRD2,
CYCS, GPX8, SOD2, PRDX6, PTGS1, GPX4, COQ10A, GSTZ1, CCN2, CASP9, SELENBP1, MBL2, PRDX2, GPX7, APP, TXNRD1, CCL11, MGST1, GSTM1, RORA, CCL26, TPO, PRDX1, GSTP1, PTGS2,
PBK, CAT, BCL2, HSPD1, TGFB1, PLA2G7, SPI1, TSHR, GPX2, TNF, EPX, CEBPE, PTGIS, PXDN, TG, ASIC3, GPX3

Gene set: peroxidase
